# H3K27me3 Colon Smooth Muscle

Organism: Homo sapiens
Source: Enrichr library Epigenomics Roadmap HM ChIP-seq
Set type: genes marked by a histone modification in a cell type, from ChIP-seq
Resource: http://www.roadmapepigenomics.org/

Genes (746):
ABCA4, ABCB7, ABCC8, ABI3, ACAN, ACE, ACSS3, ACTC1, ADAMTS16, ADAMTS19, ADAMTS8, ADARB2, ADCY4, ADCY8, ADRA1A, ADRA2A, ADRB1, AFF2, AIF1L, ALOXE3, AMPD3, ANKK1, ANKMY1, ANKRD1, ANKRD34B,
ANKRD45, ANKRD55, ANPEP, APOE, ARHGEF6, ARK2C, ARMCX5-GPRASP2, ARSI, ASCL1, ATCAY, ATP12A, ATP1B2, ATP2A3, ATP6AP2, ATP6V1C2, B3GAT2, B3GNT3, B3GNT7, B4GALNT2, BAIAP2L1, BAIAP3, BARHL2, BCL2L10, BCL6B, BEAN1,
BMPR1B, BOLL, BPIFA1, BSX, BTG4, C1QTNF4, C2CD4A, C2CD4B, C2CD4C, CA4, CA8, CACHD1, CADM2, CALB1, CALCA, CAMK1G, CAMKV, CAMSAP3, CAPN13, CARD10, CCDC27, CCDC63, CCDC78, CCKBR, CCL1,
CCR5, CD209, CD34, CD3D, CDC42EP5, CDCA7, CDCP1, CDH1, CDH10, CDH12, CDH18, CDH6, CDH8, CDHR1, CDK5R2, CDKL5, CERKL, CGREF1, CHMP4C, CHRDL1, CHRNA2, CHRNA3, CHRNB2, CHST13, CHST2,
CHST9, CIDEA, CITED1, CIZ1, CLDN1, CLDN11, CLDN3, CLDN5, CLDN7, CLEC2L, CLIC3, CLVS2, CNFN, CNTN4, CNTNAP2, CNTNAP5, COBL, COL4A3, COL4A4, COL5A3, COL9A2, COL9A3, COX6B2, CPNE9, CPT1C,
CR1, CR1L, CRABP1, CRB3, CREB3L1, CRIP3, CRLF1, CRYBB1, CSMD1, CST11, CTHRC1, CTNNA2, CWH43, CXCL5, CXCL6, CYP1B1, CYP2J2, CYP2S1, CYP4F22, CYSLTR1, DACT2, DBX1, DCC, DGKZ, DHCR24,
DIRAS1, DLEU7, DLL4, DNAH10, DNAH11, DNAH8, DNAI2, DOC2A, DOC2B, DOC2GP, DOCK10, DOCK3, DOK6, DPYS, DRC11, DRD3, DRD5, DSG2, DUSP15, DUSP26, DYRK4, EBF3, EDNRA, EFEMP1, EGR4,
ELMO1, EMILIN2, EMILIN3, ENO4, ENPP5, ENTHD1, EPDR1, EPHB2, EPO, EREG, ERG, ERN2, ESRRG, ESYT3, ETV4, EXOC3L2, EYA1, FADS6, FAM163A, FAM169A, FAM184B, FAM43B, FAM89A, FBXL16, FBXO41,
FERD3L, FERMT2, FGF10, FGF11, FGFR4, FGR, FHL1, FLT4, FMNL1, FOXC1, FOXE1, FOXG1, FOXI3, FOXQ1, FREM3, FRMD4A, FSCN2, FTX, FUT9, FZD3, GABRA2, GABRA5, GABRG2, GADL1, GALNT14,
GALNTL6, GALR1, GAPDHS, GCGR, GCKR, GDF10, GFRA3, GHSR, GIPC2, GJA4, GJB6, GLB1L3, GLDN, GLRA1, GNAS-AS1, GNG13, GNG4, GPR139, GPR149, GPR150, GPR162, GPR6, GPR63, GPR88, GPRASP2,
GPRC5B, GRIK1, GRIN1, GRIN2A, GRIN3A, GRIN3B, GRM1, GSC2, GSX2, HABP2, HAGHL, HAND1, HAP1, HAS2, HAS3, HCK, HCN4, HCRTR1, HECW2, HEPACAM, HES3, HEYL, HHIP, HOOK1, HPCAL4,
HPN, HPSE, HRG, HRK, HS3ST1, HS3ST2, HS3ST3A1, HSF4, HTR1A, HTR1B, HUNK, HYDIN, ICAM1, IFITM5, IFNA1, IFNA10, IFNA13, IFNA14, IFNA16, IFNA17, IFNA2, IFNA21, IFNA4, IFNA5, IFNA6,
IFNA7, IFNA8, IGDCC3, IGFBP1, IGFBPL1, IKZF3, IL13RA2, IL1RAPL1, ILDR1, INSM2, IQGAP3, IQSEC2, ISM2, ITGB4, JAG2, KANK3, KATNAL2, KAZN, KCNF1, KCNG3, KCNH4, KCNH7, KCNH8, KCNIP4, KCNJ10,
KCNJ3, KCNK1, KCNK10, KCNK12, KCNMA1, KCNMB4, KCNQ1, KCNQ5, KCNS2, KCNV1, KHDRBS2, KIF17, KIF5C, KLHL31, KLHL35, KLHL4, KLK10, KLK13, KREMEN2, KRTAP10-1, KRTAP10-10, KRTAP10-11, KRTAP10-12, KRTAP10-2, KRTAP10-3,
KRTAP10-4, KRTAP10-5, KRTAP10-6, KRTAP10-8, KRTAP10-9, KRTAP12-2, KRTAP12-3, KRTAP17-1, KRTAP3-3, KRTAP4-11, KRTAP5-10, KRTAP5-2, KRTAP5-7, KRTAP9-2, KRTAP9-3, KRTAP9-4, KRTAP9-6, KRTAP9-7, KRTAP9-8, KRTAP9-9, KSR2, L1TD1, L3MBTL1, LAMP3, LAMP5,
LCE1B, LCE1C, LCE1E, LCN10, LDLR, LEMD1, LEP, LGR6, LHFPL3, LINC00261, LINGO3, LIPG, LMO1, LMTK1, LMTK3, LRRC10B, LRRC25, LRRC3B, LRRC4B, LRRC4C, LRRC52, LRRC56, LY6H, LYN, LYPD5,
LYPD6B, MADCAM1, MAGEB1, MAGEB2, MAGEB4, MAGED1, MAL, MAL2, MALL, MAP7D2, MAPK13, MATK, MATN2, MATN4, MBTPS2, MC3R, MCC, MCHR1, MCTP1, MEG3, MIR124-3, MIR299, MIR34B, MIR34C, MIR411,
MIR501, MIR708, MIXL1, MLXIPL, MMD2, MME, MMP28, MPZL2, MSC, MSI1, MYBL2, MYO1F, MYOCD, MYT1, N4BP3, NANOG, NANOGP1, NANOGP8, NCKAP5, NDST3, NEBL, NECAB1, NEFH, NEFL, NEUROD1,
NEUROD4, NFATC2, NIPAL1, NKAIN2, NKRF, NKX2-2, NLGN3, NLGN4X, NLGN4Y, NMBR, NMNAT2, NMS, NMU, NOL4, NOS1, NOTO, NOTUM, NPBWR1, NPHS1, NPHS2, NPPB, NPR1, NPY, NPY2R, NRG3,
NRN1, NRSN1, NRXN1, NRXN3, NTN3, NTNG2, NXF3, OCA2, OFD1, OLIG1, OLIG3, OPRM1, OR7A2P, OSR1, OVOL1, PABPC5, PALM3, PALMD, PANX2, PAPOLB, PAQR5, PAX1, PAX9, PCDH1, PCGF2,
PCSK5, PDE8B, PENK, PERP, PEX5L, PHACTR3, PHLDA2, PHYHIPL, PIEZO2, PIK3CD, PIK3R5, PKD2L1, PLA2G2F, PLA2G7, PLCE1, PLEK2, PLEKHG1, PLEKHG6, PLLP, PLXDC1, PLXNA4, PNMT, PNPLA3, PON1, POPDC3,
PPARG, PPFIA2, PPM1N, PQBP1, PRKCG, PRKCH, PRKG1, PRSS1, PRSS2, PRSS3, PRSS33, PRSS3P2, PRSS50, PSD3, PTGDR, PTGER1, PTGER3, PTGIS, PTHLH, PTK7, PTPRR, PYY, PYY3, RAB3B, RAB3C,
RAC3, RADIL, RAET1E, RAET1G, RAET1L, RAMP1, RAPGEF5, RASAL1, RASEF, RASL10A, RASSF10, RASSF5, RASSF6, RBM20, RBP1, RDM1, RELN, REM1, RET, RGS16, RGS4, RGS7, RGS7BP, RHOBTB1, RIC3,
RIMS1, RNASE11, ROBO2, ROBO3, RPRML, RTN2, SACK1B, SALL4, SAMD14, SCGB1C1, SCGB1C2, SCNN1B, SCUBE2, SEC14L4, SEMA4A, SEMG1, SEMG2, SEZ6L2, SFRP5, SGCZ, SGPP2, SH2D4A, SH3GL2, SHANK3, SHC3,
SHH, SHISA3, SHISA6, SIM2, SIX1, SIX4, SIX6, SKOR1, SLC15A1, SLC16A10, SLC17A8, SLC18A2, SLC1A3, SLC22A15, SLC24A4, SLC29A2, SLC2A14, SLC2A3, SLC30A3, SLC34A2, SLC35F1, SLC35F3, SLC4A10, SLC5A1, SLC5A7,
SLC5A8, SLC5A9, SLC6A15, SLC6A17, SLC6A2, SLC6A20, SLC6A7, SLC7A2, SLC7A8, SLCO2A1, SLITRK1, SLITRK2, SLITRK5, SMAGP, SMS, SNAI2, SNCA, SNX16, SNX22, SNX31, SOWAHD, SOX17, SPOCK2, SPOCK3, SPRY4,
SRRM3, ST6GALNAC5, ST8SIA2, ST8SIA3, ST8SIA4, ST8SIA6, STYK1, SUSD5, SVEP1, SYCP1, SYNPR, SYT14, SYT6, TAC1, TAGAP, TAGLN3, TBX2, TCEAL1, TCEAL5, TCEAL8, TCF21, TFAP2E, TFCP2L1, THBS2, THPO,
TIMM17B, TLL1, TMC7, TMEFF2, TMEM114, TMEM132C, TMEM132E, TMEM145, TMEM151A, TMEM171, TMEM176A, TMEM185A, TMEM196, TMEM200C, TMEM215, TMEM45B, TMEM98, TMIE, TMPRSS2, TMSB4X, TNFRSF18, TNFSF9, TNNI3, TPM3, TRAPPC2,
TRIB3, TRIM67, TRIM9, TRPA1, TRPM8, TRPV4, TSLP, TSPAN11, TSPAN33, TSPEAR, TTC34, TTC9, TTLL7, TTLL9, TUBB2B, TUBB4A, UCN3, UGT1A3, UGT1A4, UGT1A5, UNC5D, UNC80, UNCX, UPB1, USP43,
VAV3, VSIG2, WDR86, WFDC2, WIF1, WIPF3, WNT11, WNT4, WNT7A, WSCD1, XKR7, ZBTB7C, ZDHHC11, ZDHHC11B, ZDHHC22, ZFP37, ZMAT1, ZMAT4, ZNF365, ZNF385B, ZNF880
